Organism: Homo sapiens
Source: GenCC gene-disease validity submissions

Genes (1):
- COL7A1 (collagen type VII alpha 1 chain): supportive (autosomal recessive, Orphanet)

Disease: recessive dystrophic epidermolysis bullosa inversa
Identifier: MONDO:0019310
